microRNA set: Activation of gene expression by SREBF (SREBP)
Species: Homo sapiens
Database: miEAA, miRPathDB Reactome mature

microRNAs (15):
- hsa-miR-10b-5p
- hsa-miR-92a-3p
- hsa-miR-6757-5p
- hsa-miR-155-5p
- hsa-let-7e-5p
- hsa-miR-4515
- hsa-miR-3692-3p
- hsa-miR-33a-5p
- hsa-miR-335-5p
- hsa-miR-1268a
- hsa-miR-1269b
- hsa-miR-520g-5p
- hsa-miR-27a-3p
- hsa-miR-22-3p
- hsa-miR-1269a
